Diabetic Cardiomyopathies
Homo sapiens, DisGeNET, all sources

UMLS: C0853897
Class: Disease or Syndrome

Score 0.3 or more (12):
ATP2A2, AGT, APOA1, KLK1, SPP1, AGTR2, SLC25A4, IGF1, INS, NFE2L2, RYR2, TNF

Score 0.1 to 0.3 (33):
- PPARA (peroxisome proliferator activated receptor alpha)
- MAPK3 (mitogen-activated protein kinase 3)
- ACE2 (angiotensin converting enzyme 2)
- PLN (phospholamban)
- MAPK1 (mitogen-activated protein kinase 1)
- BCL2 (BCL2 apoptosis regulator)
- CASR (calcium sensing receptor)
- CTNNB1 (catenin beta 1)
- ACE (angiotensin I converting enzyme)
- HMOX1 (heme oxygenase 1)
- NPPA (natriuretic peptide A)
- A2M (alpha-2-macroglobulin)
- AGER (advanced glycosylation end-product specific receptor)
- ATP7A (ATPase copper transporting alpha)
- BAD (BCL2 associated agonist of cell death)
- CASP3 (caspase 3)
- CASP8 (caspase 8)
- CASP9 (caspase 9)
- CASQ2 (calsequestrin 2)
- CFL1 (cofilin 1)
- ERBB2 (erb-b2 receptor tyrosine kinase 2)
- ERBB4 (erb-b2 receptor tyrosine kinase 4)
- NRG1 (neuregulin 1)
- IL10 (interleukin 10)
- NOS3 (nitric oxide synthase 3)
- SLC8A1 (solute carrier family 8 member A1)
- TERT (telomerase reverse transcriptase)
- XDH (xanthine dehydrogenase)
- ADIPOQ (adiponectin, C1Q and collagen domain containing)
- ADIPOR1 (adiponectin receptor 1)
- MYLK2 (myosin light chain kinase 2)
- CASP12 (caspase 12 (gene/pseudogene))
- SIRT1 (sirtuin 1)

Score below 0.1, mostly text-mined (175):
NLRP3 GABPA MST1 PRKAA1 FGF21 DECR1 EDN1 GCG PIK3CG PRKAA2 PRKAB1 REN SLC5A2 KCNQ1OT1 SIRT3 GRK2 AKT1 BGLAP FOXO1 GSK3B IAPP MME PIK3CA PIK3CB PIM1
PIK3CD PPARG SLC2A1 SYK TNNI3 PDE5A KEAP1 FGF19 ATP6AP2 TXNIP MIR22 MIR34A PARP1 ADRB2 APRT STS ATF3 BCL6 CEACAM1 CAV3 CD36 CRK CRP MAPK14 CSF3
CTH CYP2B6 CYP2J2 DCN DPP4 DUSP5 EGF EGFR EPHB2 EPO FGF1 FOXO3 FN1 GJA1 GLP1R GSN HSD11B1 IGF1R IGF2 IL1B CXCL8 IL17A CXCL10 KNG1 LEP
LGALS3 SMAD2 SMAD7 MAOA MECP2 MFAP1 MMP9 MYH6 NGF OPA1 PAEP SERPINE1 PHB1 PTPA PRKCD MAPK8 NECTIN1 RAP1A RENBP RLN2 ROS1 RPS6KA1 SGK1 ST3GAL4 STAT3
HNF1A TGFB1 TLR2 TLR3 TP53 VDAC1 VDR VEGFA VEGFB BEST1 AIMP2 BECN1 HDAC3 NR1I2 APLN TAX1BP1 DIRAS3 XPR1 KLF4 LONP1 KL GRAP2 AIM2 ELMO1 MED13
NR1H4 MICU1 SMC2 AHSA1 OGA FGL2 INPP5F TBC1D1 NEDD4L RBFOX2 DDAH2 DDAH1 DAPK2 RNF19A POLDIP2 RABGEF1 MAT2B TOR2A PYCARD SIRT6 TERF2IP RETN NOD2 LIN28A GSDMD
CERS5 MTDH TXNRD3 RLN3 ACVR1C GPBAR1 TINCR TAS2R12P NEAT1 ENHO MIR18A MIR193A MIR195 MIR19B1 MIR200B MIR21 MIR221 MIR92A2 MIAT MIR451A MIR503 MIR551B CCR2 MIR675 NKILA
